Highly expressed in Hematopoietic stem cell
Rattus norvegicus, miEAA, Cellular miRNAome Highly expressed mature

microRNAs (5):
- rno-let-7f-5p
- rno-let-7c-5p
- rno-miR-26b-5p
- rno-miR-21-5p
- rno-let-7b-5p
